Relations of Homo sapiens PYY2 in MSigDB transcription factor motif sets, through Pathway Commons

PYY2 has its expression controlled by MEF2A; PAX4; PITX2; TAL1; TCF3; TCF4; YY1; ZEB1.